# heterogeneous

Organism: Homo sapiens
Source: Harmonizome dataset GeneRIF Biological Term Annotations
Set type: biological term
Association: gene-biological term associations from literature-supported statements describing functions of genes
Measurement: association by literature curation

Genes (298):
PTGS2, ERBB2, TGFB1, HNRNPA1, GJB2, CHRNA1, CEACAM1, RAG1, ATM, PDCD1, IDUA, ITGAV, TLR4, CD59, CDKN2D, MAPT, EGFL7, GALNS, FMR1, TIMP4, LORICRIN, PRKCSH, HNRNPA2B1, TNFRSF1A, DIO2,
CD28, RBL2, ERCC6, LDLR, ACTN4, HLA-DQB1, CRYBB2, ACE, APOE, ERAP1, CEBPB, TGFA, SERPINA1, SLC40A1, PARP1, MAP2K1, ITGB3, TARDBP, AIP, RPS6KB2, EVC2, SCN2A, MMP3, JAZF1, CDAN1,
HNRNPL, SRSF2, IGH, HNRNPM, C9, APP, PRRT2, NQO1, IVD, KRIT1, NOS3, PPIA, RBFOX1, SUZ12, MYOC, SOX2, NOTCH2, BSG, SLC6A9, ATP2C1, HLA-C, PTK2, TP73, GRB2, MYBPC3,
MAML2, TIMP1, PPARGC1A, NUP214, SMOC1, THAP1, RBMXL2, AQP4, MSH2, HNRNPU, ZAP70, VWF, HNRNPF, KRAS, SGCE, MRPS12, MTOR, SPG11, SHOX, TLR3, L1CAM, VAMP7, HNRNPH2, CCN2, BRCA1,
MME, MEFV, CYP2E1, AGAP2, PROM1, C5, CDKL5, HCK, KIT, NAT2, NFKB1, KHDC4, EN2, COL1A1, TP63, F8, CDH1, CRYGB, GNAS, SRSF5, HOXC13, ANXA5, EFNA4, COL4A5, TNNI3,
ERAP2, PRMT1, CCR8, VLDLR, GATA4, MMP9, HNRNPH1, RB1, COL7A1, CXCL13, CYP19A1, BCL3, PPARG, PON1, NCF1, PON2, ODAD1, TP53, VDR, MLANA, TLR7, DDX5, EPHB6, VEGFA, WDFY2,
TNFRSF13B, F11, SRSF1, BRCA2, FHL1, HNRNPH3, CRHR1, TNF, CTNNB1, GNB3, HNRNPLL, MIR205, SRC, ITPR1, CD44, TRAP1, CYP2D6, AGO2, ARVCF, PRKACA, EGR1, RIGI, EGF, HMGA2, PHKG2,
PLA2G6, RP1L1, HBA1, CCND1, IKBKG, CYP1B1, USP19, HTR4, PTPN11, COMT, LGI1, GRN, BCL10, LCN2, MDM2, TTN, PRKG1, GUCY2D, PROS1, HSPA4, APOM, SNCA, LMNA, ERG, SATB1,
GSTM1, EMD, MYC, KDR, SLC6A4, EPHA10, GALT, GLI2, IL6, POLG, GJA1, KHDRBS1, MFN2, SCARB1, PMP22, ETV4, SUMO1, SERPINE1, MLH1, CD38, CSNK2A1, DES, PLIN2, HSD17B4, BRAF,
BMP2, TRPV6, GSTT1, SEPTIN9, GAD2, CHGB, KCNQ2, HSPD1, TUBA1B, TWIST2, CHGA, CDKN2A, SOD1, FOXP3, HLA-DRB1, RAG2, INS, BCL2, HNRNPK, OPTN, DCC, TACSTD2, CFTR, ESR1, NLRP3,
NOS2, FCGRT, MAP2K2, MITF, SLC7A4, MCL1, ANXA2, APOB, PTEN, NR5A1, HNRNPC, CEBPA, NUCLEOLIN, ANO1, SLC24A5, WT1, AVP, MGMT, SREBF1, EPCAM, SOX18, CST3, MMP2, CDKN1A, IFIH1,
SMARCA2, ENAM, CCL3L1, BACE1, SNAP25, GSK3B, ADRB2, PTPRC, HFE, UGT1A1, MET, CCR5, LMNB1, EGFR, BEST1, LRRK2, PGR, ZFYVE26, SLC6A19, TIMP2, HLA-DQA1, SMARCA4, E2F1
